Organism: Homo sapiens
Source: DSigDB
Evidence: text mining of abstracts

Genes named with it (16):
- ALB (albumin): PMID 22722262, 24504222, 23825906, 24024579, 21190597, 24585461
- MPO (myeloperoxidase): PMID 23739572, 20043232, 21633783, 20398463, 20885979
- DLD (dihydrolipoamide dehydrogenase): PMID 22155004, 23631124, 24063823, 23241984, 22683845, 22408166
- TNF (tumor necrosis factor): PMID 22321330, 21617859, 23334383, 20103064, 20103064, 23049212
- GLO1 (glyoxalase I): PMID 24330391, 24646266, 24661284, 22901378, 24346110, 24302734
- IL10 (interleukin 10): PMID 22321330, 24966614, 24966614, 23453767, 23434449, 23739572
- TJP1 (tight junction protein 1): PMID 21336719, 22272087, 24966614, 23334383, 21633783, 23108103
- NDUFA5 (NADH:ubiquinone oxidoreductase subunit A5): PMID 24794195, 21861600, 21526780, 20870794, 23361949, 22437825
- SLC7A1 (solute carrier family 7 member 1): PMID 24984001, 23907226, 21255857, 24840438, 24368521
- ATP8A2 (ATPase phospholipid transporting 8A2): PMID 24233354, 24333633, 23695776, 20472739, 22798166, 20737676
- ICAM1 (intercellular adhesion molecule 1): PMID 20103064, 20723419, 20723419, 24585461, 20885979, 20885979
- OCLN (occludin): PMID 21336719, 22272087, 22272087, 24966614, 23334383, 24595218
- HAGH (hydroxyacylglutathione hydrolase): PMID 24330391, 24333633, 24646266, 22901378, 24302734, 21310260
- IL6 (interleukin 6): PMID 25070455, 22817644, 22321330, 21617859, 24955347, 23397076
- SHBG (sex hormone binding globulin): PMID 20066751, 24771805, 25070455, 21547135, 20336544, 21336719
- LDHA (lactate dehydrogenase A): PMID 22782478, 24233354, 21487535, 23932744, 22683845, 22296683

Compound: D-Lactic acid
